# DPF2 (double PHD fingers 2) (part 7 of 7)

Organism: Homo sapiens
Source: GTRD 20.06
Method: at least one ChIP-seq meta-cluster of the factor in the promoter, -1000 to +100 bp from the transcription start site

Bound genes, continued:
SMIM1, SMIM10L1, SMIM12, SMIM13, SMIM14, SMIM14-DT, SMIM15, SMIM19, SMIM2-AS1, SMIM20, SMIM26, SMIM29, SMIM29-AS1, SMIM30, SMIM35, SMIM36, SMIM5, SMKR1, SMNDC1, SMO, SMOX, SMPD1, SMPD2, SMPD4, SMPD4BP,
SMPDL3B, SMPX, SMS, SMTN, SMU1, SMUG1, SMURF1, SMURF2, SMYD2, SMYD3, SMYD4, SMYD5, SNAI1, SNAI2, SNAI3, SNAI3-AS1, SNAP23, SNAP25, SNAP25-AS1, SNAP29, SNAP47, SNAP91, SNAPC2, SNAPC3, SNAPC4,
SNAPC5, SNAPIN, SNCA, SNCB, SNCG, SND1, SNED1, SNF8, SNHG1, SNHG10, SNHG11, SNHG12, SNHG15, SNHG16, SNHG17, SNHG19, SNHG20, SNHG21, SNHG25, SNHG26, SNHG29, SNHG31, SNHG32, SNHG33, SNHG4,
SNHG5, SNHG7, SNHG8, SNN, SNORA11F, SNORA13, SNORA16A, SNORA16B, SNORA17A, SNORA17B, SNORA21, SNORA24, SNORA26, SNORA37, SNORA38, SNORA3B, SNORA48, SNORA50C, SNORA57, SNORA74B, SNORA74C-1, SNORA78, SNORA7A, SNORA80B, SNORA80D,
SNORC, SNORD104, SNORD114-28, SNORD118, SNORD125, SNORD12C, SNORD13, SNORD13P3, SNORD15A, SNORD17, SNORD1C, SNORD2, SNORD25, SNORD26, SNORD27, SNORD32A, SNORD33, SNORD34, SNORD38A, SNORD38B, SNORD3J, SNORD3P1, SNORD42B, SNORD43, SNORD45C,
SNORD46, SNORD48, SNORD49A, SNORD50B, SNORD54, SNORD55, SNORD58B, SNORD59A, SNORD60, SNORD84, SNORD93, SNORD95, SNRK, SNRNP200, SNRNP25, SNRNP27, SNRNP35, SNRNP70, SNRPA, SNRPA1, SNRPA1-DT, SNRPB, SNRPB2, SNRPC, SNRPD1,
SNRPD2, SNRPD3, SNRPE, SNRPF, SNRPF-DT, SNTA1, SNTB1, SNTB2, SNTG1, SNU13, SNUPN, SNW1, SNX1, SNX10, SNX10-AS1, SNX11, SNX12, SNX13, SNX14, SNX15, SNX16, SNX17, SNX18, SNX19, SNX2,
SNX20, SNX21, SNX22, SNX24, SNX25, SNX25P1, SNX27, SNX29, SNX29P2, SNX3, SNX30, SNX30-DT, SNX32, SNX33, SNX4, SNX5, SNX6, SNX7, SNX8, SNX9, SOBP, SOCS1, SOCS2, SOCS2-AS1, SOCS3,
SOCS3-DT, SOCS4, SOCS5, SOCS6, SOCS7, SOD1, SOD2, SORBS1, SORBS2, SORBS3, SORD2P, SORL1, SORL1-AS1, SORT1, SOS1, SOS2, SOSTDC1, SOWAHB, SOWAHC, SOWAHD, SOX12, SOX13, SOX15, SOX17, SOX18,
SOX2, SOX2-OT, SOX5, SOX5-AS1, SOX6, SOX8, SP1, SP100, SP110, SP140, SP140L, SP2, SP3, SP4, SP5, SP6, SP7, SP8, SPA17, SPAAR, SPACA3, SPACA5, SPACA6, SPACA9, SPAG1,
SPAG17, SPAG4, SPAG5, SPAG7, SPAG8, SPAG9, SPARC, SPARCL1, SPART, SPAST, SPATA1, SPATA12, SPATA13, SPATA17, SPATA2, SPATA20, SPATA24, SPATA2L, SPATA31G1, SPATA33, SPATA41, SPATA6, SPATA7, SPATC1, SPATC1L,
SPATS1, SPATS2, SPATS2L, SPC24, SPCS1, SPCS2, SPDYA, SPECC1, SPECC1-DT, SPECC1L, SPECC1L-ADORA2A, SPECC1P2, SPEF2, SPEG, SPEN, SPEN-AS1, SPESP1, SPG11, SPG21, SPHK1, SPHK2, SPI1, SPIB, SPIN1, SPIN2B,
SPIN3, SPIN4, SPINDOC, SPINK13, SPINK4, SPINT2, SPIRE1, SPIRE2, SPMIP10, SPMIP4, SPMIP8, SPN, SPNS1, SPNS2, SPNS3, SPOCD1, SPOCK1, SPOCK2, SPOCK3, SPON2, SPOP, SPOPL, SPOUT1, SPP1, SPPL2A,
SPPL2B, SPPL3, SPR, SPRED1, SPRED2, SPRED3, SPRING1, SPRR2A, SPRR2D, SPRY1, SPRY2, SPRY3, SPRY4, SPRYD3, SPRYD4, SPRYD7, SPSB1, SPSB3, SPSB4, SPTA1, SPTAN1, SPTB, SPTBN1, SPTBN2, SPTBN4,
SPTBN5, SPTLC1, SPTLC2, SPTSSA, SQLE, SQLE-DT, SQOR, SQSTM1, SRA1, SRBD1, SRC, SRCAP, SRCAP-AS1, SRCIN1, SRD5A1, SRD5A3, SRD5A3-AS1, SREBF1, SREBF2, SREK1, SREK1IP1, SRF, SRFBP1, SRGAP1, SRGAP2,
SRGAP2B, SRGAP2C, SRGAP3, SRGN, SRI, SRM, SRP14, SRP14-DT, SRP19, SRP54, SRP68, SRP72, SRP72P1, SRP72P2, SRP9, SRPK1, SRPK2, SRPK2P1, SRPK3, SRPRA, SRPRB, SRPX2, SRR, SRRD, SRRM1,
SRRM1P1, SRRM2, SRRM2-AS1, SRRM3, SRRM5, SRRT, SRSF1, SRSF10, SRSF11, SRSF2, SRSF3, SRSF4, SRSF5, SRSF6, SRSF7, SRSF8, SRSF9, SRXN1, SS18, SS18L1, SS18L2, SSB, SSBP1, SSBP2, SSBP3,
SSBP4, SSC4D, SSC5D, SSH1, SSH2, SSH3, SSMEM1, SSNA1, SSPN-AS1, SSR1, SSR3, SSR4, SSR4P1, SSRP1, SSTR2, SSTR3, SSTR5, SSTR5-AS1, SSU72, SSU72-AS1, SSX2IP, ST13, ST20, ST20-MTHFS, ST3GAL1,
ST3GAL2, ST3GAL3, ST3GAL4, ST3GAL5, ST3GAL6, ST6GAL1, ST6GALNAC1, ST6GALNAC2, ST6GALNAC4, ST6GALNAC6, ST7-AS2, ST7-OT4, ST7L, ST8SIA1, ST8SIA4, ST8SIA6, STAC2, STAC3, STAG1, STAG1-DT, STAG2, STAG3, STAG3L1, STAG3L3, STAG3L5P,
STAM, STAM-DT, STAM2, STAMBP, STAP1, STAP2, STAR, STARD10, STARD13, STARD3, STARD3NL, STARD4, STARD5, STARD6, STARD7, STAT1, STAT2, STAT3, STAT4, STAT4-AS1, STAT5A, STAT5B, STAT6, STAU1, STAU2,
STAU2-AS1, STBD1, STC2, STEAP1, STEAP2, STEAP2-AS1, STEAP3, STEAP4, STEEP1, STIM1, STIM1-AS1, STIM2, STIM2-AS1, STIMATE, STIMATE-MUSTN1, STING1, STIP1, STK10, STK11, STK11IP, STK16, STK17A, STK17B, STK24, STK25,
STK26, STK3, STK32C, STK33, STK35, STK36, STK38, STK38L, STK39, STK4, STK4-DT, STK40, STKLD1, STMN1, STMN3, STMN4, STMP1, STN1, STOM, STOML1, STOML2, STON1-GTF2A1L, STON2, STOX1, STPG1,
STPG3-AS1, STPG4, STRA6, STRADA, STRADB, STRBP, STRC, STRN, STRN3, STRN4, STT3A, STT3A-AS1, STT3B, STUB1, STUB1-DT, STUM, STX10, STX11, STX12, STX16, STX16-NPEPL1, STX17, STX18, STX18-AS1, STX1A,
STX2, STX3, STX4, STX5, STX5-DT, STX6, STX7, STX8, STXBP1, STXBP2, STXBP3, STXBP4, STXBP5, STXBP5-AS1, STXBP5L, STYK1, STYX, STYXL1, SUB1, SUCLA2, SUCLA2-AS1, SUCLG1, SUCLG2, SUCLG2-DT, SUCO,
SUDS3, SUFU, SUGCT, SUGP2, SUGT1, SUGT1-DT, SUGT1P1, SUGT1P3, SUGT1P4-STRA6LP, SUGT1P4-STRA6LP-CCDC180, SULF2, SULT1A2, SULT1B1, SULT1C2, SULT2B1, SULT4A1, SULT6B1, SUMF2, SUMO1, SUMO2, SUMO3, SUN1, SUN2, SUN3, SUOX,
SUPT16H, SUPT20H, SUPT3H, SUPT4H1, SUPT5H, SUPT6H, SUPT7L, SUPV3L1, SURF1, SURF2, SURF4, SURF6, SUSD1, SUSD3, SUSD5, SUSD6, SUV39H1, SUV39H2, SUZ12, SV2B, SVBP, SVIL, SVIP, SVOP, SVOPL,
SWAP70, SWI5, SWT1, SYAP1, SYBU, SYCE1, SYCE1L, SYCE2, SYCE3, SYCP2, SYCP2L, SYDE1, SYDE2, SYF2, SYK, SYMPK, SYN1, SYN3, SYNC, SYNCRIP, SYNE1, SYNE2, SYNE3, SYNE3-AS1, SYNE4,
SYNGAP1, SYNGR1, SYNGR2, SYNGR4, SYNJ1, SYNJ2, SYNJ2BP, SYNJ2BP-COX16, SYNM, SYNPO, SYNPO2, SYNPO2L, SYNPO2L-AS1, SYNRG, SYP, SYPL1, SYPL2, SYS1, SYS1-DBNDD2, SYT1, SYT11, SYT12, SYT14, SYT17, SYT3,
SYT5, SYT7, SYT8, SYT9-AS1, SYTL1, SYTL2, SYTL3, SYTL5, SYVN1, SZRD1, SZT2, TAB1, TAB2, TAB3, TACC1, TACC2, TACC3, TACO1, TACR1, TACR2, TADA1, TADA2A, TADA2B, TADA3, TAF1,
TAF10, TAF11, TAF12, TAF13, TAF15, TAF1B, TAF1C, TAF1D, TAF2, TAF3, TAF4, TAF4B, TAF5, TAF5L, TAF6, TAF6L, TAF7, TAF9, TAF9B, TAFA2, TAFA4, TAFA5, TAFAZZIN, TAGAP, TAGAP-AS1,
TAGLN, TAGLN2, TAL1, TALDO1, TAMALIN, TAMM41, TANGO2, TANGO6, TANK, TAOK1, TAOK2, TAOK3, TAP1, TAP2, TAPBP, TAPBPL, TAPT1, TAPT1-AS1, TARBP1, TARBP2, TARDBP, TARS1, TARS2, TARS3, TAS1R1,
TAS1R3, TASL, TASOR, TASOR2, TAT-AS1, TATDN1, TATDN2, TATDN3, TAX1BP1, TBATA, TBC1D1, TBC1D10A, TBC1D10B, TBC1D10C, TBC1D12, TBC1D13, TBC1D14, TBC1D15, TBC1D16, TBC1D17, TBC1D19, TBC1D2, TBC1D20, TBC1D22A, TBC1D22B,
TBC1D23, TBC1D24, TBC1D25, TBC1D2B, TBC1D30, TBC1D31, TBC1D32, TBC1D4, TBC1D5, TBC1D8, TBC1D8-AS1, TBC1D9, TBC1D9-AS1, TBC1D9B, TBCA, TBCB, TBCC, TBCCD1, TBCD, TBCEL, TBCK, TBILA, TBK1, TBKBP1, TBL1X,
TBL1XR1, TBL2, TBL3, TBP, TBPL1, TBX1, TBX10, TBX18, TBX2, TBX21, TBX3, TBX4, TBX6, TBXA2R, TBXAS1, TCAF1, TCAIM, TCAM1P, TCAP, TCEA1, TCEA2, TCEAL3, TCEAL8, TCEANC, TCEANC2,
TCERG1, TCERG1L, TCF12, TCF19, TCF20, TCF23, TCF24, TCF25, TCF3, TCF4, TCF7, TCF7L2, TCFL5, TCHP, TCIRG1, TCN1, TCOF1, TCP1, TCP11, TCP11L1, TCP11L2, TCTA, TCTN1, TCTN3, TDG,
TDH-AS1, TDP1, TDP2, TDRD10, TDRD12, TDRD3, TDRD7, TDRG1, TDRKH, TDRKH-AS1, TDRP, TEAD1, TEAD2, TEAD3, TEAD4, TEC, TECPR1, TECPR2, TECR, TEDC1, TEDC2, TEDC2-AS1, TEF, TEFM, TEK,
TEKT4P2, TEKT5, TELO2, TEMN3-AS1, TEN1, TEN1-CDK3, TENM3, TENM4, TENM4-AS1, TENT2, TENT4A, TENT4B, TENT5A, TENT5B, TENT5C, TENT5C-DT, TEP1, TEPSIN, TERF1, TERF2, TERT, TES, TESC, TESK1, TESK2,
TESMIN, TESPA1, TET1, TET2, TET3, TEX10, TEX11, TEX13D, TEX14, TEX14BP, TEX19, TEX2, TEX22, TEX26-AS2, TEX261, TEX264, TEX28, TEX30, TEX38, TEX41, TEX9, TF, TFAM, TFAP2A, TFAP4,
TFB2M, TFCP2, TFDP1, TFDP2, TFE3, TFEB, TFEC, TFF1, TFG, TFIP11, TFIP11-DT, TFPI, TFPT, TFR2, TFRC, TG, TGDS, TGFA, TGFB1, TGFB2, TGFB3, TGFBI, TGFBR2, TGFBR3, TGFBRAP1,
TGIF1, TGIF2, TGIF2-RAB5IF, TGILR, TGM2, TGM5, TGOLN2, TGS1, THADA, THAP1, THAP10, THAP11, THAP12, THAP2, THAP3, THAP4, THAP5, THAP6, THAP8, THAP9, THAP9-AS1, THBD, THBS1, THBS2, THBS3,
THBS3-AS1, THBS4, THEM4, THEM6, THEMIS2, THG1L, THNSL2, THOC1, THOC2, THOC5, THOC6, THOC7, THOP1, THPO, THRA, THRAP3, THSD4, THSD7A, THTPA, THUMPD1, THUMPD2, THUMPD3, THUMPD3-AS1, THY1, TIA1,
TIAF1, TIAL1, TIALD, TIAM1, TIAM1-AS1, TIAM2, TICAM1, TICAM2, TICRR, TIE1, TIFA, TIFAB, TIGAR, TIGD1, TIGD2, TIGD4, TIGD5, TIGD6, TIGD7, TIGIT, TILRLS, TIMCC, TIMD4, TIMELESS, TIMM10,
TIMM10B, TIMM13, TIMM17A, TIMM17B, TIMM21, TIMM22, TIMM23, TIMM29, TIMM44, TIMM50, TIMM8A, TIMM9, TIMMDC1, TIMP1, TIMP2, TINCR, TINF2, TIPARP, TIPE1, TIPE2, TIPIN, TIPRL, TIRAP, TIRAP-AS1, TJAP1,
TJP1, TJP2, TJP3, TK1, TK2, TKFC, TKT, TKTL1, TLCD1, TLCD2, TLCD3A, TLCD3B, TLCD4, TLCD4-RWDD3, TLCD5, TLDC2, TLE1, TLE1-DT, TLE2, TLE3, TLE4, TLE5, TLE6, TLK1, TLK2,
TLL2, TLN1, TLN2, TLNRD1, TLR1, TLR10, TLR3, TLR4, TLR5, TLR6, TLR7, TLR8, TLR9, TM2D1, TM2D2, TM2D3, TM4SF1, TM4SF1-AS1, TM4SF19, TM4SF19-AS1, TM4SF4, TM6SF1, TM6SF2, TM7SF2, TM7SF3,
TM9SF1, TM9SF2, TM9SF3, TM9SF4, TMA16, TMA7, TMA7B, TMBIM1, TMBIM4, TMBIM6, TMC1, TMC4, TMC5-AS1, TMC6, TMC7, TMC8, TMCC1, TMCC1-DT, TMCC2, TMCC3, TMCO1, TMCO2, TMCO4, TMCO6, TMED1,
TMED10, TMED2, TMED3, TMED4, TMED5, TMED7, TMED7-TICAM2, TMED8, TMED9, TMEM100, TMEM101, TMEM102, TMEM105, TMEM106A, TMEM106B, TMEM106C, TMEM107, TMEM109, TMEM109-DT, TMEM11, TMEM11-DT, TMEM114, TMEM116, TMEM117, TMEM119,
TMEM120A, TMEM120B, TMEM121, TMEM121B, TMEM123, TMEM123-DT, TMEM126A, TMEM126B, TMEM127, TMEM128, TMEM129, TMEM130, TMEM131, TMEM131L, TMEM132A, TMEM132B, TMEM134, TMEM135, TMEM138, TMEM140, TMEM143, TMEM144, TMEM145, TMEM147, TMEM147-AS1,
TMEM14A, TMEM14B, TMEM14B-DT, TMEM14C, TMEM150A, TMEM150B, TMEM154, TMEM156, TMEM158, TMEM160, TMEM161A, TMEM161B, TMEM161B-DT, TMEM164, TMEM165, TMEM167B, TMEM167B-DT, TMEM168, TMEM169, TMEM170A, TMEM170B, TMEM171, TMEM175, TMEM176A, TMEM179B,
TMEM18, TMEM18-DT, TMEM181, TMEM182, TMEM183A, TMEM184A, TMEM184B, TMEM184B-AS1, TMEM184C, TMEM185A, TMEM185B, TMEM186, TMEM187, TMEM190, TMEM191A, TMEM192, TMEM198, TMEM198B, TMEM200B, TMEM201, TMEM202, TMEM203, TMEM204, TMEM205, TMEM208,
TMEM209, TMEM212, TMEM214, TMEM216, TMEM217, TMEM218, TMEM219, TMEM220, TMEM221, TMEM222, TMEM223, TMEM229B, TMEM230, TMEM231, TMEM232, TMEM233, TMEM234, TMEM242, TMEM243, TMEM245, TMEM248, TMEM25, TMEM250, TMEM253, TMEM254,
TMEM255B, TMEM258, TMEM259, TMEM26, TMEM260, TMEM263, TMEM263-DT, TMEM266, TMEM267, TMEM268, TMEM273, TMEM275, TMEM277P, TMEM30A-DT, TMEM30CP, TMEM33, TMEM35B, TMEM37, TMEM38B, TMEM39A, TMEM39B, TMEM41A, TMEM41B, TMEM42, TMEM43,
TMEM44, TMEM45A, TMEM50A, TMEM50B, TMEM51, TMEM51-AS1, TMEM52B, TMEM53, TMEM54, TMEM59, TMEM60, TMEM62, TMEM63A, TMEM63B, TMEM63C, TMEM64, TMEM65, TMEM68, TMEM69, TMEM70, TMEM71, TMEM74, TMEM74B, TMEM78, TMEM79,
TMEM80, TMEM82, TMEM87A, TMEM87B, TMEM88, TMEM8B, TMEM9, TMEM91, TMEM92, TMEM94, TMEM97, TMEM9B, TMF1, TMIGD3, TMOD2, TMOD3, TMPO, TMPO-AS1, TMPOP2, TMPPE, TMPRSS11F, TMPRSS12, TMPRSS15, TMPRSS3, TMPRSS4,
TMPRSS7, TMPRSS9, TMSB10, TMSB15A, TMSB15B, TMSB4X, TMSB4XP4, TMT1A, TMT1B, TMTC1, TMTC2, TMTC3, TMTC4, TMUB1, TMUB2, TMX2, TMX2-CTNND1, TMX3, TMX4, TNC, TNF, TNFAIP1, TNFAIP2, TNFAIP3, TNFAIP6,
TNFAIP8, TNFRSF10A, TNFRSF10A-DT, TNFRSF10B, TNFRSF10B-AS1, TNFRSF10C, TNFRSF10D, TNFRSF11A, TNFRSF11B, TNFRSF12A, TNFRSF13C, TNFRSF14, TNFRSF18, TNFRSF19, TNFRSF1A, TNFRSF1B, TNFRSF21, TNFRSF25, TNFRSF8, TNFRSF9, TNFSF10, TNFSF11, TNFSF12, TNFSF12-TNFSF13, TNFSF13,
TNFSF13B, TNFSF14, TNFSF15, TNFSF4, TNFSF9, TNIK, TNIP1, TNIP2, TNK1, TNK2, TNKS, TNKS2-DT, TNNC2, TNNI2, TNNI3K, TNNT1, TNNT3, TNP1, TNPO1, TNPO2, TNPO3, TNRC18, TNRC6A, TNRC6B, TNRC6C,
TNRC6C-AS1, TNS1, TNS2, TNS2-AS1, TNS3, TNS4, TNXB, TOB1, TOB1-AS1, TOB2, TOE1, TOGARAM1, TOGARAM2, TOLLIP, TOLLIP-DT, TOM1, TOM1L1, TOM1L2, TOMM20, TOMM20L, TOMM22, TOMM34, TOMM40, TOMM40L, TOMM5,
TOMM6, TONSL, TOP1, TOP1MT, TOP2A, TOP2B, TOP3A, TOP3B, TOP6BL, TOPBP1, TOPORS, TOR1A, TOR1AIP1, TOR1AIP2, TOR1B, TOR2A, TOR3A, TOR4A, TOX, TOX-DT, TOX2, TOX4, TP53, TP53BP1, TP53BP2,
TP53I11, TP53I13, TP53I3, TP53INP1, TP53INP2, TP53TG1, TP53TG5, TP73, TPBG, TPCN1, TPCN2, TPD52, TPD52L1, TPD52L2, TPGS1, TPGS2, TPH2, TPI1, TPI1P2, TPK1, TPM1, TPM2, TPM3, TPM4, TPP1,
TPP2, TPPP3, TPR, TPRA1, TPRG1, TPRKB, TPRN, TPST1, TPST2, TPT1, TPTE2-AS1, TPTEP1, TRA2A, TRA2B, TRABD, TRABD-AS1, TRABD2B, TRAC, TRADD, TRAF1, TRAF2, TRAF3, TRAF3IP2, TRAF3IP2-AS1, TRAF3IP3,
TRAF4, TRAF6, TRAF7, TRAFD1, TRAIP, TRAJ10, TRAJ11, TRAJ12, TRAJ18, TRAJ23, TRAJ26, TRAJ29, TRAJ31, TRAJ35, TRAJ47, TRAJ56, TRAJ57, TRAJ61, TRAJ7, TRAK1, TRAK2, TRAM1, TRAM2, TRAM2-AS1, TRAP1,
TRAPPC1, TRAPPC10, TRAPPC11, TRAPPC12, TRAPPC14, TRAPPC2, TRAPPC2B, TRAPPC2L, TRAPPC3, TRAPPC4, TRAPPC5, TRAPPC6A, TRAPPC6B, TRAPPC8, TRAPPC9, TRAV12-2, TRAV13-1, TRAV13-2, TRAV26-1, TRAV36DV7, TRAV40, TRAV5, TRAV8-2, TRBV12-2, TRBV14,
TRBV5-1, TRBV6-7, TRBV7-3, TRBV8-1, TRCR1, TRD-AS1, TRDD2, TRDD3, TRDJ1, TRDMT1, TRDV2, TREM1, TREM2, TREML2, TREML4, TRERF1, TREX1, TREX2, TRG-AS1, TRGC1, TRGC2, TRGJP1, TRGJP2, TRGV1, TRGV2,
TRGV3, TRGV4, TRGV5, TRGV5P, TRGV7, TRGV9, TRGVB, TRHDE, TRIAP1, TRIB1, TRIB2, TRIB3, TRIM11, TRIM11-AS1, TRIM13, TRIM14, TRIM15, TRIM16, TRIM16L, TRIM2, TRIM21, TRIM22, TRIM24, TRIM25, TRIM26,
TRIM27, TRIM28, TRIM29, TRIM3, TRIM31, TRIM32, TRIM33, TRIM34, TRIM35, TRIM36, TRIM37, TRIM38, TRIM39, TRIM4, TRIM40, TRIM41, TRIM44, TRIM45, TRIM46, TRIM47, TRIM5, TRIM52, TRIM54, TRIM55, TRIM56,
TRIM58, TRIM59, TRIM59-IFT80, TRIM6, TRIM6-TRIM34, TRIM62, TRIM65, TRIM66, TRIM67, TRIM68, TRIM69, TRIM7, TRIM72, TRIM74, TRIM8, TRIM80P, TRIM9, TRIML2, TRIO, TRIOBP, TRIP10, TRIP11, TRIP12, TRIP13, TRIP4,
TRIP6, TRIQK, TRIR, TRIT1, TRMO, TRMT1, TRMT10A, TRMT10B, TRMT10BP1, TRMT10C, TRMT11, TRMT112, TRMT13, TRMT1L, TRMT2A, TRMT44, TRMT5, TRMT6, TRMT61A, TRMT61B, TRMU, TRNAU1AP, TRNP1, TRNT1, TROAP,
TRPC1, TRPC2, TRPC4, TRPC4AP, TRPC6P5, TRPC6P7, TRPC6P8, TRPM1, TRPM2, TRPM3, TRPM4, TRPM6, TRPM7, TRPM8, TRPS1, TRPT1, TRPV2, TRPV3, TRPV4, TRUB1, TRUB2, TSACC, TSC1, TSC2, TSC22D1,
TSC22D1-AS1, TSC22D2, TSC22D3, TSC22D4, TSEN15, TSEN2, TSEN34, TSEN54, TSFM, TSG101, TSGA10, TSGA13, TSHR, TSHZ1, TSHZ3, TSKU, TSKU-AS1, TSLIG1, TSLIG3B, TSLIG3C, TSN, TSNARE1, TSNAX, TSNAX-DISC1, TSNAX-DT,
TSPAN1, TSPAN10, TSPAN12, TSPAN13, TSPAN14, TSPAN15, TSPAN17, TSPAN18, TSPAN19, TSPAN31, TSPAN32, TSPAN33, TSPAN4, TSPAN5, TSPAN7, TSPAN9, TSPEAR-AS1, TSPO, TSPOAP1, TSPOAP1-AS1, TSPY26P, TSPYL1, TSPYL2, TSPYL4, TSR1,
TSR2, TSR3, TSSC2, TSSC4, TSSK3, TSSK6, TST, TSTD1, TSTD2, TSTD3, TTBK1, TTBK2, TTC1, TTC12, TTC12-DT, TTC13, TTC14, TTC16, TTC17, TTC19, TTC21A, TTC21B, TTC23, TTC23L, TTC23L-AS1,
TTC24, TTC27, TTC28, TTC28-AS1, TTC3, TTC31, TTC32, TTC33, TTC34, TTC36-AS1, TTC38, TTC39A, TTC39B, TTC39C, TTC39C-AS1, TTC4, TTC41P, TTC5, TTC6, TTC7A, TTC7B, TTC7B-AS1, TTC8, TTC9, TTC9-DT,
TTC9C, TTF1, TTI2, TTK, TTL, TTLL1, TTLL10, TTLL11, TTLL12, TTLL13, TTLL3, TTLL4, TTLL5, TTLL6, TTLL7, TTLL9, TTPA, TTPAL, TTTY14, TTYH1, TTYH2, TTYH3, TUB, TUBA1A, TUBA1B,
TUBA1C, TUBA3FP, TUBA4A, TUBA4B, TUBA8, TUBAP15, TUBB, TUBB2A, TUBB3, TUBB4A, TUBB4B, TUBB6, TUBB7P, TUBB8, TUBB8P1, TUBB8P4, TUBB8P5, TUBB8P6, TUBB8P7, TUBD1, TUBG1, TUBG2, TUBGCP2, TUBGCP3, TUBGCP4,
TUBGCP6, TUFM, TUFT1, TULP2, TULP3, TULP4, TUSC2, TUSC3, TUT1, TUT4, TUT7, TVP23B, TVP23C, TVP23C-CDRT4, TWF1, TWF2, TWF2-DT, TWIST1, TWNK, TWSG1-DT, TXK, TXLNA, TXLNB, TXLNG, TXN,
TXN2, TXNDC11, TXNDC12, TXNDC15, TXNDC16, TXNDC17, TXNDC2, TXNDC5, TXNDC9, TXNIP, TXNL1, TXNL4A, TXNL4B, TXNRD1, TXNRD1-AS1, TXNRD2, TXNRD3, TYK2, TYMP, TYMS, TYRO3, TYROBP, TYSND1, TYW1, TYW2,
TYW3, TYW5, TZMP1, U2AF1L4, U2AF2, U2SURP, U2SURP-AS1, U4, U47924.1, U47924.2, U62317.1, UACA, UAP1, UAP1L1, UBA1, UBA2, UBA3, UBA5, UBA52, UBA6, UBA6-DT, UBA7, UBAC1, UBAC2, UBAC2-AS1,
UBALD1, UBALD2, UBAP1, UBAP2, UBAP2L, UBASH3A, UBASH3B, UBB, UBC, UBE2A, UBE2B, UBE2C, UBE2D1, UBE2D2, UBE2D3, UBE2D4, UBE2E1, UBE2E2, UBE2E2-DT, UBE2E3, UBE2F, UBE2F-SCLY, UBE2G1, UBE2G2, UBE2H,
UBE2I, UBE2J1, UBE2J2, UBE2K, UBE2L3, UBE2L6, UBE2M, UBE2N, UBE2O, UBE2Q1, UBE2Q2, UBE2Q2P1, UBE2Q2P12, UBE2Q2P13, UBE2Q2P2, UBE2R2, UBE2S, UBE2V1, UBE2V1P4, UBE2V2, UBE2W, UBE2Z, UBE3A, UBE3B, UBE3C,
UBE3D, UBE4A, UBE4B, UBFD1, UBIAD1, UBL3, UBL4A, UBL5, UBL7, UBL7-DT, UBLCP1, UBN1, UBN2, UBOX5, UBP1, UBQLN1, UBQLN1-AS1, UBQLN2, UBQLN4, UBR1, UBR2, UBR3, UBR4, UBR5, UBR7,
UBTD1, UBTD2, UBTF, UBXN1, UBXN10, UBXN10-AS1, UBXN11, UBXN2A, UBXN2B, UBXN4, UBXN6, UBXN7, UBXN8, UCA1, UCHL1-DT, UCHL3, UCHL5, UCK2, UCKL1, UCN2, UCP2, UEVLD, UFC1, UFD1, UFD1-AS1,
UFL1, UFM1, UFSP1, UFSP2, UGCG, UGDH, UGDH-AS1, UGGT1, UGGT2, UGP2, UGT2B7, UHRF1, UHRF2, UICLM, UIMC1, ULBP1, ULBP2, ULBP3, ULK1, ULK2, ULK3, ULK4, UMAD1, UMLILO, UMODL1,
UMPS, UNC119, UNC119B, UNC13A, UNC13B, UNC13D, UNC45A, UNC50, UNC5A, UNC5B, UNC5B-AS1, UNC5C, UNC79, UNC93B1, UNG, UNKL, UNKL-AS1, UPB1, UPF1, UPF2, UPF3A, UPF3B, UPK3B, UPP1, UPP2,
UPRT, UQCC1, UQCC4, UQCC5, UQCC6, UQCR10, UQCR11, UQCRBP2, UQCRC1, UQCRC2, UQCRFS1-DT, UQCRH, UQCRQ, URB1, URB2, URGCP, URI1, URM1, UROD, UROS, USB1, USE1, USF1, USF2, USF3,
USH1G, USHBP1, USO1, USP1, USP10, USP11, USP12, USP13, USP14, USP15, USP16, USP18, USP19, USP2, USP2-AS1, USP20, USP21, USP22, USP24, USP25, USP27X, USP27X-DT, USP28, USP3, USP3-AS1,
USP30, USP31, USP32, USP32P1, USP33, USP34, USP34-DT, USP35, USP36, USP37, USP38, USP38-DT, USP39, USP4, USP40, USP41P, USP42, USP43, USP44, USP45, USP46, USP46-DT, USP47, USP48, USP49,
USP5, USP51, USP53, USP54, USP6NL, USP7, USP8, USP9X, USPL1, UST, UTP11, UTP14A, UTP15, UTP18, UTP20, UTP23, UTP25, UTP3, UTP4, UTP6, UTRN, UTS2B, UVRAG, UVSSA, UXS1,
UXT, UXT-AS1, VAC14, VAMP1, VAMP2, VAMP3, VAMP4, VAMP5, VAMP7, VAMP8, VANGL1, VANGL2, VAPA, VAPB, VARS1, VARS2, VASH1, VASH2, VASN, VASP, VAT1, VAT1L, Vault, VAV1, VAV2,
VAV3, VAV3-AS1, VAX2, VCAM1, VCAN, VCF1, VCF2, VCL, VCP, VCPIP1, VCPKMT, VDAC1, VDAC1P13, VDAC1P9, VDAC2, VDAC3, VDR, VEGFA, VEGFB, VEGFD, VEPH1, VESTAR, VEZF1, VEZT, VGF,
VGLL4, VHL, VILL, VIM, VIM-AS1, VIPR1, VIPR2, VIRMA, VIRMA-DT, VIT, VKORC1, VKORC1L1, VLDLR, VLDLR-AS1, VMA12, VMAC, VMP1, VNN1, VNN2, VNN3P, VOPP1, VPREB3, VPS11, VPS13A, VPS13B,
VPS13B-DT, VPS13C, VPS13D, VPS16, VPS18, VPS25, VPS26A, VPS26B, VPS26C, VPS28, VPS29, VPS33A, VPS33B, VPS33B-DT, VPS35, VPS35L, VPS36, VPS37A, VPS37B, VPS37C, VPS37D, VPS39, VPS41, VPS45, VPS4A,
VPS4B, VPS50, VPS51, VPS52, VPS53, VPS54, VPS72, VPS9D1, VRK2, VRK3, VRTN, VSIG10, VSIG10L, VSIR, VSNL1, VSTM2L, VSTM4, VTA1, VTI1A, VTRNA1-1, VTRNA1-2, VWA1, VWA3B, VWA5A, VWA5B1,
VWA5B2, VWA7, VWA8, VWA8-AS1, VWC2L, VXN, WAC, WAPL, WAPL-DT, WARS1, WARS2, WARS2-AS1, WAS, WASF1, WASF2, WASH3P, WASHC2A, WASHC2C, WASHC2FP, WASHC3, WASHC4, WASHC5, WASL, WASL-DT, WBP1,
WBP11, WBP2, WBP4, WDCP, WDFY1, WDFY2, WDFY3, WDFY3-AS2, WDFY4, WDHD1, WDPCP, WDR1, WDR11, WDR11-DT, WDR12, WDR13, WDR17, WDR18, WDR19, WDR24, WDR25, WDR26, WDR27, WDR31, WDR33,
WDR35, WDR35-DT, WDR36, WDR37, WDR38, WDR41, WDR43, WDR44, WDR45, WDR45B, WDR48, WDR49, WDR5, WDR53, WDR54, WDR55, WDR59, WDR5B, WDR6, WDR62, WDR64, WDR7, WDR70, WDR73, WDR74,
WDR75, WDR76, WDR81, WDR82, WDR83, WDR83OS, WDR86-AS1, WDR87, WDR87BP, WDR89, WDR90, WDR91, WDSUB1, WDTC1, WEE1, WEE2-AS1, WFDC10A, WFDC10B, WFDC2, WFDC21P, WFDC3, WFIKKN1, WFS1, WHAMMP4, WHR1,
WHRN, WHSC1L2P, WIPF1, WIPF2, WIPI2, WIZ, WNK1, WNK4, WNT1, WNT10A, WNT10B, WNT2B, WNT3, WNT5A, WNT5A-AS1, WNT5B, WNT6, WNT7A, WNT9B, WRAP53, WRAP73, WRNIP1, WSB1, WSB2, WSCD1,
WSCD2, WT1, WT1-AS, WTAP, WTIP, WWC1, WWC2, WWC2-AS1, WWC2-AS2, WWC3, WWOX, WWP1, WWP2, WWTR1, WWTR1-AS1, XAB2, XAF1, XBP1, XCR1, XDH, XIAP, XIRP2, XIST, XKR4, XKR4-AS1,
XKR5, XKR6, XKR7, XKR8, XKR9, XNDC1N, XPA, XPC, XPNPEP1, XPNPEP2, XPNPEP3, XPO1, XPO4, XPO5, XPO6, XPO7, XPOT, XPOTP1, XPR1, XRCC2, XRCC3, XRCC5, XRN1, XRRA1, XTBD1,
XXYLT1, XXYLT1-AS1, XYLB, XYLT1, XYLT2, YAE1, YAE1-DT, YAF2, YAP1, YAP1-DT, YARS1, YBEY, YBX1, YBX2, YBX3, YDJC, YEATS2, YES1, YIF1A, YIF1B, YIPF1, YIPF2, YIPF3, YIPF4, YIPF5,
YIPF6, YIPF7, YJU2, YJU2B, YKT6, YLPM1, YME1L1, YOD1, YPEL1, YPEL2, YPEL3, YPEL3-DT, YPEL4, YPEL5, YRDC, YTHDC1, YTHDC2, YTHDF1, YTHDF2, YTHDF3, YWHAB, YWHAE, YWHAG, YWHAH, YWHAQ,
YWHAZ, YY1, YY1AP1, Y_RNA, Z69720.1, Z82214.1, Z82244.2, Z83839.2, Z83851.2, Z93241.1, Z93930.2, Z93930.3, Z94721.1, Z95114.4, Z95331.1, Z95624.1, Z97205.1, Z97653.1, Z98752.4, Z98884.1, Z99572.1, Z99774.1, Z99943.1, ZACN, ZAR1L,
ZBBX, ZBED1, ZBED11, ZBED3, ZBED3-AS1, ZBED4, ZBED5, ZBED5-AS1, ZBED6, ZBED8, ZBED8L, ZBP1, ZBTB1, ZBTB10, ZBTB11, ZBTB11-AS1, ZBTB12, ZBTB14, ZBTB17, ZBTB18, ZBTB2, ZBTB20, ZBTB21, ZBTB22, ZBTB24,
ZBTB25, ZBTB26, ZBTB33, ZBTB34, ZBTB35, ZBTB37, ZBTB38, ZBTB39, ZBTB4, ZBTB40, ZBTB41, ZBTB42, ZBTB44, ZBTB44-DT, ZBTB45, ZBTB46, ZBTB47, ZBTB48, ZBTB49, ZBTB5, ZBTB6, ZBTB7A, ZBTB7B, ZBTB7C, ZBTB8A,
ZBTB9, ZC2HC1A, ZC2HC1C, ZC3H10, ZC3H11A, ZC3H11D, ZC3H12A, ZC3H12C, ZC3H12D, ZC3H14, ZC3H15, ZC3H18, ZC3H3, ZC3H4, ZC3H6, ZC3H7A, ZC3H7B, ZC3H8, ZC3HAV1, ZC3HAV1L, ZC3HC1, ZC4H2, ZCCHC10, ZCCHC14, ZCCHC18,
ZCCHC2, ZCCHC24, ZCCHC4, ZCCHC7, ZCCHC8, ZCCHC9, ZCRB1, ZCWPW1, ZCWPW2, ZDHHC1, ZDHHC12, ZDHHC13, ZDHHC14, ZDHHC16, ZDHHC17, ZDHHC18, ZDHHC2, ZDHHC20, ZDHHC21, ZDHHC23, ZDHHC24, ZDHHC3, ZDHHC4, ZDHHC5, ZDHHC6,
ZDHHC7, ZDHHC8, ZDHHC8BP, ZDHHC9, ZEB1, ZEB1-AS1, ZEB2, ZEB2-AS1, ZER1, ZFAND2A, ZFAND2A-DT, ZFAND2B, ZFAND3, ZFAND3-DT, ZFAND4, ZFAND5, ZFAND6, ZFAS1, ZFAT, ZFC3H1, ZFHX2, ZFHX3-AS1, ZFHX4-AS1, ZFP1, ZFP14,
ZFP2, ZFP28, ZFP28-DT, ZFP3-DT, ZFP30, ZFP36, ZFP36L1, ZFP36L2, ZFP37, ZFP42, ZFP62, ZFP64, ZFP69, ZFP69B, ZFP82, ZFP90, ZFP91, ZFPL1, ZFPM1, ZFPM2, ZFR, ZFTA, ZFTRAF1, ZFX, ZFX-AS1,
ZFY, ZFYVE1, ZFYVE16, ZFYVE19, ZFYVE21, ZFYVE26, ZFYVE27, ZFYVE28, ZFYVE9, ZG16B, ZGLP1, ZGPAT, ZGRF1, ZHX1, ZHX1-C8orf76, ZHX2, ZIC1, ZIC2, ZIK1, ZKSCAN1, ZKSCAN2, ZKSCAN2-DT, ZKSCAN3, ZKSCAN4, ZKSCAN5,
ZKSCAN8, ZMAT1, ZMAT2, ZMAT3, ZMAT5, ZMIZ1, ZMIZ1-AS1, ZMIZ2, ZMPSTE24, ZMYM1, ZMYM2, ZMYM3, ZMYM4, ZMYM5, ZMYM6, ZMYND10, ZMYND11, ZMYND12, ZMYND15, ZMYND19, ZMYND8, ZNF10, ZNF100, ZNF101, ZNF106,
ZNF107, ZNF114, ZNF12, ZNF121, ZNF133, ZNF134, ZNF136, ZNF138, ZNF14, ZNF140, ZNF141, ZNF142, ZNF143, ZNF143-AS1, ZNF146, ZNF148, ZNF155, ZNF16, ZNF160, ZNF165, ZNF174, ZNF175, ZNF18, ZNF180, ZNF181,
ZNF182, ZNF184, ZNF185, ZNF19, ZNF195, ZNF2, ZNF20, ZNF200, ZNF202, ZNF205, ZNF211, ZNF212, ZNF213, ZNF213-AS1, ZNF214, ZNF215, ZNF217, ZNF219, ZNF22-AS1, ZNF221, ZNF222, ZNF223, ZNF224, ZNF225, ZNF225-AS1,
ZNF226, ZNF227, ZNF23, ZNF230, ZNF230-DT, ZNF232, ZNF232-AS1, ZNF233, ZNF235, ZNF236, ZNF236-DT, ZNF239, ZNF24, ZNF248, ZNF25, ZNF25-DT, ZNF250, ZNF251, ZNF252P, ZNF253, ZNF254, ZNF256, ZNF26, ZNF260, ZNF263,
ZNF264, ZNF266, ZNF267, ZNF268, ZNF271P, ZNF273, ZNF274, ZNF276, ZNF28, ZNF280B, ZNF280C, ZNF280D, ZNF281, ZNF282, ZNF283, ZNF284, ZNF286A, ZNF286B, ZNF287, ZNF292, ZNF296, ZNF3, ZNF311, ZNF316, ZNF318,
ZNF319, ZNF32, ZNF320, ZNF321P, ZNF322, ZNF324, ZNF324B, ZNF326, ZNF329, ZNF331, ZNF333, ZNF335, ZNF337, ZNF337-AS1, ZNF33A, ZNF33B, ZNF34, ZNF341, ZNF341-AS1, ZNF343, ZNF345, ZNF346, ZNF35, ZNF350, ZNF354A,
ZNF354B, ZNF358, ZNF362, ZNF365, ZNF366, ZNF367, ZNF37A, ZNF382, ZNF384, ZNF385A, ZNF391, ZNF394, ZNF395, ZNF396, ZNF397, ZNF398, ZNF407, ZNF408, ZNF41, ZNF410, ZNF414, ZNF416, ZNF417, ZNF419, ZNF420,
ZNF423, ZNF425, ZNF426, ZNF426-DT, ZNF429, ZNF431, ZNF432, ZNF433, ZNF433-AS1, ZNF436, ZNF436-AS1, ZNF438, ZNF439, ZNF44, ZNF440, ZNF441, ZNF442, ZNF443, ZNF444, ZNF445, ZNF446, ZNF449, ZNF451, ZNF460, ZNF460-AS1,
ZNF462, ZNF468, ZNF470, ZNF470-DT, ZNF471, ZNF473, ZNF473-AS1, ZNF474, ZNF475, ZNF48, ZNF480, ZNF483, ZNF484, ZNF485, ZNF486, ZNF487, ZNF488, ZNF490, ZNF491, ZNF493, ZNF496, ZNF497, ZNF500, ZNF503, ZNF503-AS1,
ZNF503-AS2, ZNF506, ZNF510, ZNF511, ZNF511-PRAP1, ZNF512, ZNF512B, ZNF513, ZNF514, ZNF516, ZNF516-AS1, ZNF517, ZNF519, ZNF521, ZNF524, ZNF525, ZNF526, ZNF527, ZNF529, ZNF529-AS1, ZNF530, ZNF536, ZNF540, ZNF543, ZNF544,
ZNF546, ZNF547, ZNF548, ZNF549, ZNF550, ZNF554, ZNF555, ZNF557, ZNF558, ZNF561, ZNF561-AS1, ZNF562, ZNF564, ZNF565, ZNF566, ZNF566-AS1, ZNF567, ZNF568, ZNF569, ZNF56P, ZNF57, ZNF570, ZNF571, ZNF573, ZNF574,
ZNF575, ZNF576, ZNF579, ZNF580, ZNF581, ZNF583, ZNF584, ZNF585B, ZNF586, ZNF587, ZNF587B, ZNF589, ZNF592, ZNF593, ZNF594, ZNF594-DT, ZNF596, ZNF597, ZNF598, ZNF599, ZNF606, ZNF606-AS1, ZNF607, ZNF608, ZNF609,
ZNF610, ZNF614, ZNF616, ZNF618, ZNF619, ZNF621, ZNF622, ZNF623, ZNF624, ZNF625, ZNF626, ZNF627, ZNF628, ZNF629, ZNF638, ZNF639, ZNF641, ZNF644, ZNF646, ZNF649, ZNF652, ZNF652-AS1, ZNF653, ZNF654, ZNF655,
ZNF664, ZNF665, ZNF667, ZNF667-AS1, ZNF668, ZNF669, ZNF670, ZNF670-ZNF695, ZNF671, ZNF672, ZNF674, ZNF674-AS1, ZNF678, ZNF680, ZNF682, ZNF683, ZNF684, ZNF687, ZNF687-AS1, ZNF688, ZNF689, ZNF69, ZNF691, ZNF691-DT, ZNF692,
ZNF695, ZNF696, ZNF697, ZNF699, ZNF7, ZNF70, ZNF700, ZNF702P, ZNF703, ZNF704, ZNF705A, ZNF706, ZNF708, ZNF71, ZNF710, ZNF711, ZNF713, ZNF717, ZNF718, ZNF721, ZNF724, ZNF726, ZNF732, ZNF736, ZNF737,
ZNF74, ZNF740, ZNF746, ZNF747, ZNF75A, ZNF75D, ZNF76, ZNF763, ZNF764, ZNF766, ZNF767P, ZNF768, ZNF77, ZNF770, ZNF771, ZNF773, ZNF774, ZNF775, ZNF775-AS1, ZNF776, ZNF778, ZNF778-DT, ZNF780A, ZNF781, ZNF782,
ZNF783, ZNF786, ZNF787, ZNF789, ZNF790, ZNF790-AS1, ZNF791, ZNF792, ZNF793, ZNF793-AS1, ZNF799, ZNF8, ZNF8-DT, ZNF8-ERVK3-1, ZNF800, ZNF804A, ZNF805, ZNF808, ZNF81, ZNF813, ZNF816, ZNF816-ZNF321P, ZNF818P, ZNF821, ZNF823,
ZNF829, ZNF83, ZNF830, ZNF833P, ZNF835, ZNF836, ZNF837, ZNF839, ZNF84, ZNF84-DT, ZNF843, ZNF844, ZNF845, ZNF850, ZNF850-DT, ZNF852, ZNF860, ZNF862, ZNF875, ZNF876P, ZNF879, ZNF880, ZNF888, ZNF891, ZNF892,
ZNF91, ZNF92, ZNF93, ZNFX1, ZNG1A, ZNHIT1, ZNHIT2, ZNHIT3, ZNHIT6, ZNRD2, ZNRF1, ZNRF2, ZNRF3, ZNRF3-AS1, ZPBP, ZPR1, ZRANB2, ZRANB2-DT, ZRANB3, ZRSR2, ZSCAN1, ZSCAN12, ZSCAN16, ZSCAN16-AS1, ZSCAN18,
ZSCAN2, ZSCAN21, ZSCAN23, ZSCAN25, ZSCAN26, ZSCAN29, ZSCAN30, ZSCAN31, ZSCAN32, ZSCAN5A, ZSCAN5A-AS1, ZSCAN9, ZSWIM1, ZSWIM2, ZSWIM3, ZSWIM4, ZSWIM5, ZSWIM6, ZSWIM7, ZSWIM8, ZSWIM8-AS1, ZSWIM9, ZUP1, ZW10, ZWILCH,
ZWINT, ZXDC, ZYG11A, ZYG11B, ZYX, ZZEF1, ZZZ3
